Organism: Homo sapiens
Source: MSigDB 2026.2.Hs, Human Phenotype Ontology

Members (35):
ATP6V1B2 ATP7A BMPR1B CHD7 CHUK DOCK6 DYNC2H1 EOGT FANCD2 FGFR2 FIG4 FLVCR1 GDF5 GJA1 GLI3 HOXA13 HOXD13 IFT140 KCNN3 LBR LMBR1 LMNA LONP1 MAU2 MEGF8
NOG NSDHL PITX1 SHH SLC25A24 TBX5 TGFBR2 TRIO VAC14 XRCC2

Set: HP_APLASIA_INVOLVING_BONES_OF_THE_EXTREMITIES
Aplasia involving bones of the extremities
Exact source: HP:0009825
